Organism: Sus scrofa
Source: Gene Ontology annotations
Aspect: molecular function
Evidence codes: IEA electronic annotation

Genes annotated directly (1):
- CHMP2A (charged multivesicular body protein 2A): enables, IEA

GO term: membrane bending activity
The activity of bending or deforming a membrane. This activity can occur by multiple mechanisms including the insertion amphipathic domains into one or both leaflets.
Identifier: GO:0180020
Parent terms: is a molecular_function
